# protein K11-linked ubiquitination

Organism: Rattus norvegicus
Source: Gene Ontology annotations
Aspect: biological process
Evidence codes: IBA biological aspect of ancestor; IDA direct assay; IEA electronic annotation; ISO sequence orthology; ISS sequence or structural similarity

A protein ubiquitination process in which ubiquitin monomers are attached to a protein, and then ubiquitin polymers are formed by linkages between lysine residues at position 11 of the ubiquitin monomers. K11-linked polyubiquitination targets the substrate protein for degradation. The anaphase-promoting complex promotes the degradation of mitotic regulators by assembling K11-linked polyubiquitin chains.

Genes annotated directly (13):
- Anapc13 (anaphase promoting complex subunit 13): involved in, IBA; IEA; ISO
- Anapc2 (anaphase promoting complex subunit 2): involved in, IBA; IEA; ISO
- Anapc4 (anaphase promoting complex subunit 4): involved in, IBA; IEA; ISO
- Anapc5 (anaphase-promoting complex subunit 5): involved in, ISS; IBA; ISO
- Cdc26 (cell division cycle 26): involved in, ISS; IBA; ISO
- Npb (neuropeptide B): involved in, IEA
- Prkn (parkin RBR E3 ubiquitin protein ligase): involved in, ISS; IEA; ISO
- Rnf4 (ring finger protein 4): involved in, IDA PMID:18408734
- Ube2d2b (ubiquitin-conjugating enzyme E2D 2B): involved in, IBA; ISO
- Ube2d3 (ubiquitin-conjugating enzyme E2D 3): involved in, ISS; IBA; ISO
- Ube2e3 (ubiquitin-conjugating enzyme E2E 3): involved in, IBA; ISO
- Ube2l3 (ubiquitin-conjugating enzyme E2L 3): involved in, IBA; ISO
- Ube2s (ubiquitin-conjugating enzyme E2S): acts upstream of or within, ISO | involved in, ISS; IEA; ISO

Genes annotated directly: involved in, IEA; ISO (12):
Anapc1, Ube2c, Rnf115, Cdc23, Arel1, Anapc11, Anapc7, Asb9, Ube2t, Ube2h, Rnf7, Asb11

Genes annotated directly: involved in, ISS; ISO (4):
Anapc15 Cdc27 Ube2b Ubr4

Genes annotated directly: involved in, ISO (9):
Anapc10, Anapc16, Cdc16, Cul5, Trim26, Ube2a, Ube2e2, Ube2w, Ubr5

Identifier: GO:0070979
Parent terms: is a protein polyubiquitination
